# ATG4C

Organism: Homo sapiens
Source: miEAA, miRTarBase mature

microRNAs (4):
hsa-miR-34a-5p, hsa-let-7a-5p, hsa-miR-376a-3p, hsa-miR-376b-3p
